# parathyroid hormone secretion (GO:0035898)

Organism: Mus musculus
Source: miEAA, GO Annotations indirect mature

microRNAs (1):
- mmu-miR-1894-5p
